PMC10529739__F3
Homo sapiens, Harmonizome dataset PFOCR Pathway Figure Associations 2024

Signalling pathways and transcription factors involved in MSC senescence (Pathway Figure Optical Character Recognition, )

Study: PMC10529739
Link: https://pfocr.wikipathways.org/figures/PMC10529739__F3.html
Set type: pathway
Association: protein-pathway associations extracted from figures in published literature
Measurement: association by literature curation

Genes (13):
SIRT5, SIRT7, NAMPT, SIRT4, NMNAT3, SIRT2, MSC, SIRT3, SIRT1, NMNAT1, SIRT6, MTOR, CTNNB1
